# Nhlh2 (nescient helix loop helix 2)

Organism: Mus musculus
Source: TFLink, small- and large-scale evidence

Targets (5):
- Mc4r (melanocortin 4 receptor)
- Pcsk1 (proprotein convertase subtilisin/kexin type 1)
- Pkd1 (polycystin 1, transient receptor potential channel interacting)
- Maoa (monoamine oxidase A)
- Pcsk2 (proprotein convertase subtilisin/kexin type 2)
